PPFIA2-AS1
Homo sapiens, Enrichr library lncHUB lncRNA Co-Expression

Set type: genes whose expression correlates most with the named gene across public RNA-seq samples
Resource: https://amp.pharm.mssm.edu/lnchub/

Genes (100):
- ADGRA1 (adhesion G protein-coupled receptor A1)
- AKAIN1 (A-kinase anchor inhibitor 1)
- AP3B2 (adaptor related protein complex 3 subunit beta 2)
- APLP1 (amyloid beta precursor like protein 1)
- ARHGEF9 (Cdc42 guanine nucleotide exchange factor 9)
- ATP1A3 (ATPase Na+/K+ transporting subunit alpha 3)
- B4GAT1 (beta-1,4-glucuronyltransferase 1)
- BEX1 (brain expressed X-linked 1)
- BSCL2 (BSCL2 lipid droplet biogenesis associated, seipin)
- C14orf132 (chromosome 14 open reading frame 132)
- CALM1 (calmodulin 1)
- CAMK2B (calcium/calmodulin dependent protein kinase II beta)
- CAMK4 (calcium/calmodulin dependent protein kinase IV)
- CDH18 (cadherin 18)
- CDK5R2 (cyclin dependent kinase 5 regulatory subunit 2)
- CELF3 (CUGBP Elav-like family member 3)
- CELF4 (CUGBP Elav-like family member 4)
- CHGB (chromogranin B)
- CHRNB2 (cholinergic receptor nicotinic beta 2 subunit)
- DISP2 (dispatched RND transporter family member 2)
- DMRTC1 (DMRT like family C1)
- DMRTC1B (DMRT like family C1B)
- DPP6 (dipeptidyl peptidase like 6)
- DUSP26 (dual specificity phosphatase 26)
- DYNC1I1 (dynein cytoplasmic 1 intermediate chain 1)
- EML5 (EMAP like 5)
- FAIM2 (Fas apoptotic inhibitory molecule 2)
- FAM171B (family with sequence similarity 171 member B)
- FRRS1L (ferric chelate reductase 1 like)
- GABRG2 (gamma-aminobutyric acid type A receptor subunit gamma2)
- GARNL3 (GTPase activating Rap/RanGAP domain like 3)
- GNAO1 (G protein subunit alpha o1)
- GPR22 (G protein-coupled receptor 22)
- GPRASP1 (G protein-coupled receptor associated sorting protein 1)
- GPRASP2 (G protein-coupled receptor associated sorting protein 2)
- HAND2 (heart and neural crest derivatives expressed 2)
- HCN1 (hyperpolarization activated cyclic nucleotide gated potassium channel 1)
- HNRNPUL2-BSCL2 (HNRNPUL2-BSCL2 readthrough (NMD candidate))
- IDS (iduronate 2-sulfatase)
- INA (internexin neuronal intermediate filament protein alpha)
- JAKMIP1 (janus kinase and microtubule interacting protein 1)
- JPH4 (junctophilin 4)
- KCNQ2 (potassium voltage-gated channel subfamily Q member 2)
- KIF1A (kinesin family member 1A)
- KIF3A (kinesin family member 3A)
- KIF5C (kinesin family member 5C)
- MAB21L1 (mab-21 like 1)
- MAP6 (microtubule associated protein 6)
- MAPRE3 (microtubule associated protein RP/EB family member 3)
- MAST1 (microtubule associated serine/threonine kinase 1)
- MYT1L (myelin transcription factor 1 like)
- NALCN (sodium leak channel, non-selective)
- NALF1 (NALCN channel auxiliary factor 1)
- NAP1L2 (nucleosome assembly protein 1 like 2)
- NAP1L3 (nucleosome assembly protein 1 like 3)
- NAP1L5 (nucleosome assembly protein 1 like 5)
- NDRG4 (NDRG family member 4)
- NECAP1 (NECAP endocytosis associated 1)
- NEXMIF (neurite extension and migration factor)
- NSG2 (neuronal vesicle trafficking associated 2)
- NYAP1 (neuronal tyrosine phosphorylated phosphoinositide-3-kinase adaptor 1)
- PAK3 (p21 (RAC1) activated kinase 3)
- PPFIA2 (PPFI scaffold protein A2)
- PSD (pleckstrin and Sec7 domain containing)
- PTPRN2 (protein tyrosine phosphatase receptor type N2)
- RAB39B (RAB39B, member RAS oncogene family)
- RAB3C (RAB3C, member RAS oncogene family)
- RALYL (RALY RNA binding protein like)
- RIMBP2 (RIMS binding protein 2)
- RIMS3 (regulating synaptic membrane exocytosis 3)
- RUNDC3A (RUN domain containing 3A)
- SCAMP5 (secretory carrier membrane protein 5)
- SCN3B (sodium voltage-gated channel beta subunit 3)
- SEZ6L2 (seizure related 6 homolog like 2)
- SLC24A2 (solute carrier family 24 member 2)
- SLC8A2 (solute carrier family 8 member A2)
- SNAP91 (synaptosome associated protein 91)
- SPOCK3 (SPARC (osteonectin), cwcv and kazal like domains proteoglycan 3)
- ST8SIA3 (ST8 alpha-N-acetyl-neuraminide alpha-2,8-sialyltransferase 3)
- STMN2 (stathmin 2)
- SV2A (synaptic vesicle glycoprotein 2A)
- SVOP (SV2 related protein)
- SYP (synaptophysin)
- SYT1 (synaptotagmin 1)
- SYT4 (synaptotagmin 4)
- TAGLN3 (transgelin 3)
- TCEAL6 (transcription elongation factor A like 6)
- TCEAL7 (transcription elongation factor A like 7)
- TERF2IP (TERF2 interacting protein)
- TMEM130 (transmembrane protein 130)
- TMEM179 (transmembrane protein 179)
- TSPYL4 (TSPY like 4)
- TUB (TUB bipartite transcription factor)
- UNC13A (unc-13 homolog A)
- UNC5A (unc-5 netrin receptor A)
- UNC79 (unc-79 subunit of NALCN channel complex)
- UNC80 (unc-80 subunit of NALCN channel complex)
- VWA5B2 (von Willebrand factor A domain containing 5B2)
- WDR17 (WD repeat domain 17)
- ZNF25 (zinc finger protein 25)
